RPL30
Homo sapiens, miEAA, NPInter mature

microRNAs (98):
hsa-miR-503-3p hsa-miR-135b-3p hsa-miR-301b-3p hsa-miR-548p hsa-miR-144-3p hsa-miR-18a-3p hsa-miR-134-5p hsa-miR-497-3p hsa-miR-130a-3p hsa-miR-34a-3p hsa-miR-874-3p hsa-miR-184 hsa-miR-487a-3p hsa-miR-208a-3p hsa-miR-93-3p hsa-miR-570-3p hsa-miR-297 hsa-miR-28-3p hsa-miR-5688 hsa-miR-1197 hsa-miR-449b-3p hsa-miR-506-3p hsa-miR-125a-3p hsa-miR-200b-5p hsa-miR-212-5p
hsa-miR-214-5p hsa-miR-205-5p hsa-miR-320c hsa-miR-382-5p hsa-miR-4282 hsa-miR-4307 hsa-miR-557 hsa-miR-1249-3p hsa-miR-3118 hsa-miR-452-3p hsa-miR-154-3p hsa-miR-3148 hsa-miR-15b-5p hsa-miR-330-3p hsa-miR-186-3p hsa-miR-365a-3p hsa-miR-545-3p hsa-miR-7-2-3p hsa-miR-328-3p hsa-miR-195-3p hsa-miR-590-3p hsa-miR-495-3p hsa-miR-449a hsa-miR-320b hsa-miR-4429
hsa-miR-301a-3p hsa-miR-346 hsa-miR-16-1-3p hsa-miR-129-5p hsa-miR-507 hsa-miR-450b-3p hsa-miR-33a-3p hsa-miR-552-3p hsa-miR-126-3p hsa-miR-299-3p hsa-miR-429 hsa-miR-23c hsa-miR-338-3p hsa-miR-450a-1-3p hsa-miR-513a-3p hsa-miR-208b-3p hsa-miR-1252-5p hsa-miR-6835-3p hsa-miR-493-5p hsa-miR-377-3p hsa-miR-542-3p hsa-miR-320d hsa-miR-29a-5p hsa-miR-376c-3p hsa-miR-3139
hsa-miR-424-5p hsa-miR-708-3p hsa-miR-23a-3p hsa-miR-532-3p hsa-miR-668-3p hsa-miR-149-3p hsa-miR-365b-3p hsa-miR-1205 hsa-miR-200c-3p hsa-miR-335-3p hsa-miR-409-3p hsa-miR-371a-3p hsa-miR-34c-5p hsa-miR-23b-3p hsa-miR-1306-3p hsa-miR-1282 hsa-miR-499a-3p hsa-miR-657 hsa-miR-409-5p hsa-miR-892c-3p hsa-miR-764 hsa-miR-326 hsa-miR-29b-2-5p
